Organism: Homo sapiens
Source: miEAA, NPInter mature

microRNAs (128):
hsa-miR-103a-2-5p, hsa-miR-105-3p, hsa-miR-107, hsa-miR-10a-3p, hsa-miR-1243, hsa-miR-1264, hsa-miR-1271-5p, hsa-miR-1278, hsa-miR-1279, hsa-miR-1290, hsa-miR-130a-3p, hsa-miR-130b-3p, hsa-miR-138-1-3p, hsa-miR-155-3p, hsa-miR-15a-3p, hsa-miR-15b-3p, hsa-miR-16-1-3p, hsa-miR-181a-3p, hsa-miR-181b-5p, hsa-miR-181c-3p, hsa-miR-181d-5p, hsa-miR-183-3p, hsa-miR-18a-3p, hsa-miR-18b-3p, hsa-miR-1911-3p,
hsa-miR-1915-3p, hsa-miR-19a-3p, hsa-miR-19b-1-5p, hsa-miR-200a-3p, hsa-miR-200b-3p, hsa-miR-200c-3p, hsa-miR-205-3p, hsa-miR-2053, hsa-miR-21-3p, hsa-miR-214-3p, hsa-miR-29a-3p, hsa-miR-29b-2-5p, hsa-miR-29c-3p, hsa-miR-301a-3p, hsa-miR-301b-3p, hsa-miR-3065-3p, hsa-miR-30a-3p, hsa-miR-30b-3p, hsa-miR-30c-1-3p, hsa-miR-30d-3p, hsa-miR-30e-3p, hsa-miR-3132, hsa-miR-3140-3p, hsa-miR-3163, hsa-miR-3173-3p,
hsa-miR-32-3p, hsa-miR-330-3p, hsa-miR-338-3p, hsa-miR-33a-3p, hsa-miR-365a-3p, hsa-miR-369-3p, hsa-miR-371a-3p, hsa-miR-373-3p, hsa-miR-374c-5p, hsa-miR-379-3p, hsa-miR-380-3p, hsa-miR-409-3p, hsa-miR-411-3p, hsa-miR-421, hsa-miR-424-3p, hsa-miR-4262, hsa-miR-4282, hsa-miR-429, hsa-miR-4291, hsa-miR-4295, hsa-miR-4307, hsa-miR-448, hsa-miR-454-3p, hsa-miR-455-3p, hsa-miR-495-3p,
hsa-miR-497-3p, hsa-miR-502-3p, hsa-miR-513a-3p, hsa-miR-513b-5p, hsa-miR-513c-5p, hsa-miR-514b-3p, hsa-miR-518a-3p, hsa-miR-518d-3p, hsa-miR-518e-3p, hsa-miR-518f-3p, hsa-miR-519a-3p, hsa-miR-519b-3p, hsa-miR-519c-3p, hsa-miR-520c-3p, hsa-miR-520d-3p, hsa-miR-522-3p, hsa-miR-523-3p, hsa-miR-524-3p, hsa-miR-526a-5p, hsa-miR-527, hsa-miR-532-3p, hsa-miR-543, hsa-miR-548a-5p, hsa-miR-548c-3p, hsa-miR-548i,
hsa-miR-548p, hsa-miR-549a-3p, hsa-miR-550a-3p, hsa-miR-550a-5p, hsa-miR-5688, hsa-miR-569, hsa-miR-583, hsa-miR-586, hsa-miR-590-3p, hsa-miR-593-3p, hsa-miR-600, hsa-miR-606, hsa-miR-607, hsa-miR-610, hsa-miR-616-3p, hsa-miR-648, hsa-miR-655-3p, hsa-miR-6835-3p, hsa-miR-7-1-3p, hsa-miR-7-2-3p, hsa-miR-767-3p, hsa-miR-885-3p, hsa-miR-888-3p, hsa-miR-9-3p, hsa-miR-922,
hsa-miR-924, hsa-miR-96-3p, hsa-miR-98-5p

microRNA set: KIAA0101
